Organism: Homo sapiens
Source: Enrichr library Rummagene kinases
Set type: gene sets mined from supplementary tables of open-access papers
Resource: https://rummagene.com/

Genes (266):
A2M, ABCA1, ADAM9, ADGRB2, ADGRG2, AGT, AHNAK, ANXA1, ANXA2, ANXA2P2, ANXA5, APCDD1, AR, ARHGAP29, ARHGEF6, ARMC3, ART3, ASPM, ATP1A2, AURKB, B2M, BACE2, BBOX1, BCAM, BCAN,
BMP1, BUB1, C1QL1, C4A, C4B, C4B_2, CA10, CACNG7, CADPS2, CASP1, CCDC80, CCDC82, CCN1, CCN2, CD109, CD36, CD44, CD9, CDCA8, CDH1, CDH9, CDKN1A, CELSR1, CFAP299, CFI,
CHST3, COL1A1, COL1A2, COL3A1, COL4A1, COL6A3, CPNE8, CPQ, CPXM2, CRISPLD1, CRYAB, CTDSP2, CWF19L2, CXCL12, DCN, DIAPH3, DLGAP5, DNAH9, DNASE2B, DSC3, DTHD1, DYNLT5, EDNRA, EEPD1, EFHD2,
EGFR, ELN, EMP1, EMP3, ENPP2, EOMES, EPHA6, EPHB6, F5, FABP3, FAS, FBLN5, FBXO4, FBXW4, FN1, FOS, FSTL1, FZD7, GABRA2, GABRA3, GABRB1, GAL, GDA, GDPD2, GFAP,
GJA1, GLIPR2, GLMP, GPC4, GPNMB, GRAMD2B, GRIN2A, GRIN3A, GRN, GUCY1A2, GYPC, H1-0, H1-3, H1-5, H2AC12, H2AC4, H2AC8, H2AX, H2BC11, H2BC13, H2BC5, H3C13, H3C14, H3C15, H3C2,
HES1, HEY1, HOXA2, HOXB3, HSPB8, IFI27, IFI27L1, IFI27L2, IFITM2, IFITM3, IGFBP5, IL13RA2, IQGAP3, ITM2C, ITPKB, JHY, KCND3, KCNN3, KCTD15, KIF11, KIFC1, KIRREL3, KLHL4, KRT18, KRT8,
LAMB2, LGALS1, LGALS3, LGALS3BP, LPL, LRP10, LUM, LYPD1, MAN1C1, ME1, MEGF11, MFGE8, MKI67, MLC1, MLIP, MMP14, MMP2, MRC2, MSMO1, MYBL2, MYD88, MYOF, NAALAD2, NDC80, NEK6,
NFATC1, NFIC, NFIX, NID2, NPC2, NPTX2, NR2E1, NTN1, NUPR1, OLFM1, OPRM1, PAH, PALMD, PAPSS2, PARM1, PBXIP1, PCDH11X, PCDH11Y, PCSK2, PDGFC, PDLIM2, PDPN, PGAP4, PI15, PLTP,
PLXND1, PMP22, PPP2R2C, PREX1, PRLR, PROM1, PSRC1, PTGDS, PTPRU, PYGL, RASGRF1, RBP1, RPH3A, RRM2, S100A10, S100A11, SACK1D, SCN7A, SERPINH1, SEZ6L, SHH, SLC15A2, SLC24A3, SLC4A2, SLC6A11,
SLC6A17, SLFN5, SNCB, SOX21, SOX9, SPARC, SPARCL1, SPATA18, SPON1, SPP1, SRPX2, STK32B, STOM, SULF1, TACR1, TAGLN2, TANC1, TAP1, TFF3, TFPI, TGIF1, THBS2, TIMP3, TMEM132E, TNC,
TOP2A, TSHZ2, TTC6, TTYH1, TYMS, UHRF1, UNC5B, VAX1, WDR49, WDR62, WWTR1, YBX3, ZBED5, ZC3HAV1, ZFP36L1, ZIC2

Gene set: PMC6346060-41598 2018 36912 MOESM6 ESM.xlsx-Foglio1-ATM-KO1 ATM
Study: PMC6346060
